# microcephaly, epilepsy, and diabetes syndrome

Organism: Rattus norvegicus
Source: Rat Genome Database disease ontology annotations
Evidence codes: ISO sequence orthology

A syndrome characterized by microcephaly, epilepsy, and infantile diabetes.

Genes annotated directly (2):
- Ier3ip1-ps1 (immediate early response 3 interacting protein 1, pseudogene 1): ISO from ClinVar PMID:17576681
- Tmem167a (transmembrane protein 167A): ISO from ClinVar PMID:40924476

Further genes annotated to more specific terms (1):
Yipf5

Identifier: DOID:0070829
Synonyms: MEDS
Parent terms: is a autosomal recessive disease; is a microcephaly; is a epilepsy; is a syndrome; is a diabetes mellitus
Child terms with annotated genes: microcephaly, epilepsy, and diabetes syndrome 1 (1); microcephaly, epilepsy, and diabetes syndrome 2 (1)
